Organism: Mus musculus
Source: Enrichr library MGI Mammalian Phenotype Level 4 2024
Set type: genes associated with a phenotype
Resource: http://www.informatics.jax.org/

Genes (33):
Acsl4, Alas1, Atp11b, Btg1, Cdh5, Cdkn1b, Chic2, Crabp1, Dele1, Fat3, Fmo3, Foxo3, Fsd2, Gna15, Gnptab, Lamtor1, Maf, Men1, Mllt10, Nnmt, Nol3, Nr1h3, Pdss1, Pja1, Shank1,
Slitrk2, Spred3, Spz1, Star, Tbl1xr1, Tiparp, Tph2, Xpo5

Set: Enlarged Ovary MP:0004832
